Set: Striatum-like amygdalar nuclei
Species: Mus musculus (genes given as human orthologs)
Database: Harmonizome dataset Allen Brain Atlas Adult Mouse Brain Tissue Gene Expression Profiles
Set type: tissue
Association: gene-tissue associations by differential expression of gene across tissues
Measurement: gene expression by in situ hybridization

High expression (147):
- CPA3 (carboxypeptidase A3)
- SCN5A (sodium voltage-gated channel alpha subunit 5)
- CCDC42 (coiled-coil domain containing 42)
- FLOT1 (flotillin 1)
- PEX5 (peroxisomal biogenesis factor 5)
- IL2RG (interleukin 2 receptor subunit gamma)
- RPL21 (ribosomal protein L21)
- TRIQK (triple QxxK/R motif containing)
- SLC25A43 (solute carrier family 25 member 43)
- INO80 (INO80 complex ATPase subunit)
- OPN1SW (opsin 1, short wave sensitive)
- HINFP (histone H4 transcription factor)
- IRAK4 (interleukin 1 receptor associated kinase 4)
- ODAPH (odontogenesis associated phosphoprotein)
- DEFB116 (defensin beta 116)
- SPEM1 (spermatid maturation 1)
- SSBP2 (single stranded DNA binding protein 2)
- DEUP1 (deuterosome assembly protein 1)
- NPY2R (neuropeptide Y receptor Y2)
- PLEC (plectin)
- MRGPRX2 (MAS related GPR family member X2)
- CUZD1 (CUB and zona pellucida like domains 1)
- PIGM (phosphatidylinositol glycan anchor biosynthesis class M)
- PNCK (pregnancy up-regulated nonubiquitous CaM kinase)
- ENTPD1 (ectonucleoside triphosphate diphosphohydrolase 1)
- SLC22A24 (solute carrier family 22 member 24)
- TEKT3 (tektin 3)
- RPS6KA2 (ribosomal protein S6 kinase A2)
- VRK2 (VRK serine/threonine kinase 2)
- MBTD1 (mbt domain containing 1)
- AP3D1 (adaptor related protein complex 3 subunit delta 1)
- IFT56 (intraflagellar transport 56)
- GATA3 (GATA binding protein 3)
- PRR15L (proline rich 15 like)
- XPO7 (exportin 7)
- MAEL (maelstrom spermatogenic transposon silencer)
- RIOK3 (RIO kinase 3)
- TGM6 (transglutaminase 6)
- EGLN2 (egl-9 family hypoxia inducible factor 2)
- TCAF1 (TRPM8 channel associated factor 1)
- TECTA (tectorin alpha)
- BNC1 (basonuclin zinc finger protein 1)
- SLC52A2 (solute carrier family 52 member 2)
- MRPL27 (mitochondrial ribosomal protein L27)
- ADCY6 (adenylate cyclase 6)
- PRKACB (protein kinase cAMP-activated catalytic subunit beta)
- SMAGP (small cell adhesion glycoprotein)
- FGA (fibrinogen alpha chain)
- BCLAF1 (BCL2 associated transcription factor 1)
- PNMT (phenylethanolamine N-methyltransferase)
- TMEM128 (transmembrane protein 128)
- RBSN (rabenosyn, RAB effector)
- TRHR (thyrotropin releasing hormone receptor)
- MRPL52 (mitochondrial ribosomal protein L52)
- COPS8 (COP9 signalosome subunit 8)
- GABRB1 (gamma-aminobutyric acid type A receptor subunit beta1)
- CHL1 (cell adhesion molecule L1 like)
- KPRP (keratinocyte proline rich protein)
- EXOC7 (exocyst complex component 7)
- HNF1B (HNF1 homeobox B)
- ZSWIM1 (zinc finger SWIM-type containing 1)
- LYPD1 (LY6/PLAUR domain containing 1)
- TOMM6 (translocase of outer mitochondrial membrane 6)
- ARHGAP19 (Rho GTPase activating protein 19)
- VPS54 (VPS54 subunit of GARP complex)
- NR2F1 (nuclear receptor subfamily 2 group F member 1)
- LCMT1 (leucine carboxyl methyltransferase 1)
- DHX30 (DExH-box helicase 30)
- MCM4 (minichromosome maintenance complex component 4)
- ARID4A (AT-rich interaction domain 4A)
- TMEM120B (transmembrane protein 120B)
- CCDC25 (coiled-coil domain containing 25)
- OTOP3 (otopetrin 3)
- STK26 (serine/threonine kinase 26)
- THBS3 (thrombospondin 3)
- ACVR2A (activin A receptor type 2A)
- PRR12 (proline rich 12)
- GNAZ (G protein subunit alpha z)
- SNRNP27 (small nuclear ribonucleoprotein U4/U6.U5 subunit 27)
- SVOPL (SVOP like)
- SGCE (sarcoglycan epsilon)
- ALDH3B1 (aldehyde dehydrogenase 3 family member B1)
- SLC25A26 (solute carrier family 25 member 26)
- ILF2 (interleukin enhancer binding factor 2)
- ZNF613 (zinc finger protein 613)
- FOXO1 (forkhead box O1)
- IL25 (interleukin 25)
- OTOF (otoferlin)
- C11orf65 (chromosome 11 open reading frame 65)
- POMGNT2 (protein O-linked mannose N-acetylglucosaminyltransferase 2 (beta 1,4-))
- NPAT (nuclear protein, coactivator of histone transcription)
- CDKN2C (cyclin dependent kinase inhibitor 2C)
- AK2 (adenylate kinase 2)
- SLC31A2 (solute carrier family 31 member 2)
- RGL1 (ral guanine nucleotide dissociation stimulator like 1)
- PDXP (pyridoxal phosphatase)
- MEAF6 (MYST/Esa1 associated factor 6)
- FLI1 (Fli-1 proto-oncogene, ETS transcription factor)
- SLCO2B1 (solute carrier organic anion transporter family member 2B1)
- LY6H (lymphocyte antigen 6 family member H)
- ARAF (A-Raf proto-oncogene, serine/threonine kinase)
- NR2E1 (nuclear receptor subfamily 2 group E member 1)
- AURKC (aurora kinase C)
- ZWINT (ZW10 interacting kinetochore protein)
- ILKAP (ILK associated serine/threonine phosphatase)
- WFS1 (wolframin ER transmembrane glycoprotein)
- TNFAIP6 (TNF alpha induced protein 6)
- PBLD (phenazine biosynthesis like protein domain containing)
- FAM110C (family with sequence similarity 110 member C)
- SLC18A1 (solute carrier family 18 member A1)
- SYTL1 (synaptotagmin like 1)
- NCAM2 (neural cell adhesion molecule 2)
- ERLEC1 (endoplasmic reticulum lectin 1)
- IFI35 (interferon induced protein 35)
- DBR1 (debranching RNA lariats 1)
- TAF5L (TATA-box binding protein associated factor 5 like)
- SLC34A2 (solute carrier family 34 member 2)
- HNRNPDL (heterogeneous nuclear ribonucleoprotein D like)
- DSG1 (desmoglein 1)
- PSME1 (proteasome activator subunit 1)
- AP5M1 (adaptor related protein complex 5 subunit mu 1)
- ARHGAP1 (Rho GTPase activating protein 1)
- ARMH1 (armadillo like helical domain containing 1)
- PCDH19 (protocadherin 19)
- MFNG (MFNG O-fucosylpeptide 3-beta-N-acetylglucosaminyltransferase)
- CEP15 (centrosomal protein 15)
- RGCC (regulator of cell cycle)
- GAL3ST4 (galactose-3-O-sulfotransferase 4)
- CARM1 (coactivator associated arginine methyltransferase 1)
- GABBR1 (gamma-aminobutyric acid type B receptor subunit 1)
- ZGPAT (zinc finger CCCH-type and G-patch domain containing)
- UNC5D (unc-5 netrin receptor D)
- E2F2 (E2F transcription factor 2)
- ZNF473 (zinc finger protein 473)
- COMMD5 (COMM domain containing 5)
- AURKB (aurora kinase B)
- GPS2 (G protein pathway suppressor 2)
- SERPINA6 (serpin family A member 6)
- CD209 (CD209 molecule)
- RUNX1T1 (RUNX1 partner transcriptional co-repressor 1)
- CYB5B (cytochrome b5 type B)
- ANKMY2 (ankyrin repeat and MYND domain containing 2)
- TMEM39B (transmembrane protein 39B)
- INSYN2A (inhibitory synaptic factor 2A)
- ERMAP (erythroblast membrane associated protein (Scianna blood group))
- PLEKHA1 (pleckstrin homology domain containing A1)
- GRIA1 (glutamate ionotropic receptor AMPA type subunit 1)

Low expression (332):
S100A4, CLEC5A, PJVK, ANKLE1, APCS, TEKTL1, MARVELD3, CFAP97, CASP9, SYT5, ASPM, KCNJ8, IL15RA, OR2B11, SERPINB2, DDX19A, BCL2A1, OR52B4, ZDHHC16, BACH2, DLC1, CHRDL1, LOC102723899, BEST1, CCL3L3,
CHAF1B, KAT5, CCDC18, TMEM132C, HAS2, ERC1, SEMA7A, SHCBP1, NXT2, LRIF1, ZNF519, FNIP2, TRIM6-TRIM34, CHCHD1, IFT43, ZBTB40, NUPR2, KLRG1, KCP, C5orf63, NDUFC1, SOWAHB, OSBPL1A, ANKK1, LARP4,
PIGO, PIGH, NDUFAF8, SLC2A2, POLA1, CCDC28B, HPSE2, DHRS9, SMARCD2, GPR179, METTL5, MTRFR, IL4I1, RTN4IP1, BCLAF3, INSL6, ARL14EP, TRIM55, SUOX, TMEM266, ZFP1, WFIKKN1, SLAIN2, G6PD, ATRX,
KNOP1, DKK4, LOC100507656, CEL, MYB, LRRC71, C10orf88, REG3A, PIGW, UTP3, TVP23A, PDE8A, MYRFL, RINL, TSGA13, SLC9B2, PAQR8, TSGA10, JRKL, FAM185A, ZC4H2, PSMC2, SEPTIN2, TSHR, NIPAL1,
LIMS1, C1orf52, CCR6, BCAR1, CRYZ, SUSD3, PHF5A, FAM228B, FTH1, FFAR3, CHST4, COL18A1, IZUMO1R, SLC5A12, GPHA2, NUP133, UBASH3A, RWDD4, SLC5A8, TONSL, FAM8A1, FAM170A, DDIT3, PLAA, SLC6A2,
GATAD2A, ABCB9, PTX4, FCRLA, WNT8B, SPEM2, RABGAP1, TSPAN11, PLEK, STK38L, DAO, OGFOD2, STX6, CCNL1, RAB33A, GGA3, NINJ2, PRDM6, ASB10, GRPEL2, SGO2, ASCC1, SLC26A1, FANCD2OS, C16orf78,
LSP1, BIN3, SH2D1A, SCAPER, TTC36, TRAPPC11, TNFRSF10A, MUL1, LPCAT1, TBC1D8B, STIP1, PIKFYVE, GRM6, PGGHG, ZNF711, DHDDS, SRD5A3, MGME1, MSH5, EYA3, FASTKD2, LAMTOR3, SNRNP35, INTS12, CIMIP4,
ACYP1, EIF1B, ZNF266, DNAH8, CEACAM19, OR1D2, USP43, WNT6, ADPRM, YDJC, CTRC, KBTBD12, PSMB2, HERPUD2, FRY, PNLIPRP1, SPRY4, RAB39B, ALPI, FOXN4, DAND5, FSIP2, UROD, PPTC7, MRGPRG,
PSMF1, RUVBL2, GPR180, UFSP2, PLXDC1, RECQL5, PFN1, FAM221B, OXA1L, LRRC8C, SLC15A3, TTLL10, CAVIN4, DPT, GIPC2, PCID2, AVL9, KLC4, SWSAP1, ZFP30, ITFG2, AKR1C3, PARPBP, CALR3, SLC61A1,
SYTL2, ZC2HC1A, LETM2, BCL2L13, CDK2AP2, TPCN2, CCDC61, PTCHD4, COX7B, GOLPH3, KBTBD2, CHTF18, C2orf42, SLC2A8, LIPF, ETFB, EXOSC1, FAM78B, VPS36, PTPRM, PEPD, MIA3, ADAMTS7, PCDHGA2, ZSWIM5,
ZNF790, C9orf72, KRT84, BICD1, MALL, RPS6KA1, ASB5, HDDC2, PHLPP1, MARCHF11, VEPH1, NMRAL1, H3C15, C8orf76, CDADC1, RHOA, PHIP, EML3, CST8, GIMAP4, DMBX1, SNX19, UGCG, HECW1, MAP2K2,
OR13A1, BBS1, KCNJ11, B3GALNT2, SLC7A7, CTSK, AQP9, TICRR, ZNF407, TBCD, SLC25A39, CDC25B, LAYN, PHF7, NAALADL1, KDM2B, RHOJ, TUBGCP6, CLVS1, GREM1, CEBPG, LOC101929469, PSMB9, CABP4, IBA57,
IL12RB2, MRPL47, LGALS3, ACP6, GBF1, PGC, SSU72, UBE2U, FN3K, HAUS2, TYMP, RXYLT1, NOXRED1, TSLIG1, MVB12A, LRRC47, ZNF704, DGUOK, CHFR, ITPRID1, INHBB, RPRD1B, DIP2B, PRKRA, STX11,
ZNF689, SCGN, COL4A4, RIIAD1, PIGC, CD3G, CHODL
